# tRNA methyltransferase activity

Organism: Homo sapiens
Source: miEAA, miRPathDB GO Molecular function mature

microRNAs (3):
hsa-miR-3154, hsa-miR-4781-3p, hsa-miR-6783-5p
